familial hyperinsulinemic hypoglycemia 4
Caenorhabditis elegans, Alliance of Genome Resources disease annotations

A hyperinsulinemic hypoglycemia characterized by autosomal recessive inheritance of hyperinsulinemic hypoglycemia with seizures that has material basis in mutation in the HADH gene on chromosome 4q25.

Identifier: DOID:0070215
Synonyms: HHF4; hyperinsulinemic hypoglycemia due to short chain 3-hydroxylacyl-CoA dehydrogenase deficiency; hyperinsulinism due to glutamodehydrogenase deficiency; hyperinsulinism due to SCHAD deficiency; hyperinsulinism due to short chain 3-hydroxylacyl-CoA dehydrogenase deficiency
Parent terms: is a autosomal recessive disease; is a hyperinsulinemic hypoglycemia
Evidence codes: IEA electronic annotation

Associated genes (2):
- B0272.3 (putative 3-hydroxyacyl-CoA dehydrogenase B0272.3): implicated via orthology, IEA based on HADH (Hsa)
- F54C8.1 (putative 3-hydroxyacyl-CoA dehydrogenase F54C8.1): implicated via orthology, IEA based on HADH (Hsa)
